Organism: Danio rerio
Source: Gene Ontology annotations
Aspect: biological process
Evidence codes: IMP mutant phenotype

Genes annotated directly (2):
- pdgfaa (platelet-derived growth factor alpha polypeptide a): acts upstream of or within, IMP PMID:28098558
- pdgfra (platelet-derived growth factor receptor, alpha polypeptide): acts upstream of or within, IMP PMID:28098558

GO term: cardiac muscle progenitor cell migration to the midline involved in heart field formation
The orderly movement of a myocardial progenitor cell toward the midline to form the heart field. Cardiac muscle progenitor cells are non-terminally differentiated, mesoderm-derived cells that are committed to differentiate into myocardial cells of the heart.
Identifier: GO:0003261
Synonyms: myocardial progenitor cell midline convergence
Parent terms: is a cardioblast migration to the midline involved in heart field formation
